Disease: orofacial cleft 11
Species: Rattus norvegicus
Database: Rat Genome Database disease ontology annotations
Description: An orofacial cleft that has material basis in heterozygous mutation in the BMP4 gene on chromosome 14q22.
Identifier: DOID:0080404
Synonyms: nonsyndromic cleft lip with or without cleft palate 11; OFC11
Parent terms: is a orofacial cleft; is a cleft lip
Evidence codes: ISO sequence orthology

Genes annotated directly (1):
- Bmp4 (bone morphogenetic protein 4): ISO from CTD; ISO from OMIM; ISO from ClinVar PMID:19249007
